# Atg8-family conjugating enzyme activity

Organism: Saccharomyces cerevisiae S288C
Source: Gene Ontology annotations
Aspect: molecular function
Evidence codes: IBA biological aspect of ancestor

Isoenergetic transfer of an Atg8 family modifier from one protein to a phosphatidylethanolamine or phosphatidylserine on a membrane, via the reaction X-Atg8 + Y = Y-Atg8 + X.

Genes annotated directly (1):
- ATG3 (Atg3p): enables, IBA

Identifier: GO:0141046
Synonyms: APG8 conjugating enzyme activity; Atg8-like conjugating activity
Parent terms: is a ubiquitin-like protein conjugating enzyme activity
